Organism: Homo sapiens
Source: Enrichr library Rare Diseases AutoRIF Gene Lists
Set type: genes associated with a disease
Resource: https://amp.pharm.mssm.edu/geneshot/

Genes (100):
- CD163 (CD163 molecule)
- PDGFRB (platelet derived growth factor receptor beta)
- S100A1 (S100 calcium binding protein A1)
- CRP (C-reactive protein)
- SMS (spermine synthase)
- CCL20 (C-C motif chemokine ligand 20)
- AKT1 (AKT serine/threonine kinase 1)
- MAP2K2 (mitogen-activated protein kinase kinase 2)
- TET2 (tet methylcytosine dioxygenase 2)
- HP (haptoglobin)
- CXCL10 (C-X-C motif chemokine ligand 10)
- MIA (MIA SH3 domain containing)
- MTOR (mechanistic target of rapamycin kinase)
- CAD (carbamoyl-phosphate synthetase 2, aspartate transcarbamylase, and dihydroorotase)
- CD1C (CD1c molecule)
- CD207 (CD207 molecule)
- BCR (BCR activator of RhoGEF and GTPase)
- PTGS2 (prostaglandin-endoperoxide synthase 2)
- CGA (glycoprotein hormones, alpha polypeptide)
- SARS1 (seryl-tRNA synthetase 1)
- TNF (tumor necrosis factor)
- SMAD2 (SMAD family member 2)
- CCR2 (C-C motif chemokine receptor 2)
- CD4 (CD4 molecule)
- GCA (grancalcin)
- CCL5 (C-C motif chemokine ligand 5)
- ECD (ecdysoneless cell cycle regulator)
- ITCH (itchy E3 ubiquitin protein ligase)
- CCL11 (C-C motif chemokine ligand 11)
- ARAF (A-Raf proto-oncogene, serine/threonine kinase)
- CD1A (CD1a molecule)
- REN (renin)
- CCL2 (C-C motif chemokine ligand 2)
- KRAS (KRas proto-oncogene, GTPase)
- NODAL (nodal growth differentiation factor)
- APOB (apolipoprotein B)
- CCL19 (C-C motif chemokine ligand 19)
- CD274 (CD274 molecule)
- CCR7 (C-C motif chemokine receptor 7)
- CAPS (calcyphosine)
- GNAQ (G protein subunit alpha q)
- LMNA (lamin A/C)
- ERBB3 (erb-b2 receptor tyrosine kinase 3)
- KY (kyphoscoliosis peptidase)
- CD44 (CD44 molecule (IN blood group))
- BAD (BCL2 associated agonist of cell death)
- MARCO (macrophage receptor with collagenous structure)
- GAN (gigaxonin)
- GAL (galanin and GMAP prepropeptide)
- MSN (moesin)
- CCR5 (C-C motif chemokine receptor 5)
- STAT6 (signal transducer and activator of transcription 6)
- PIK3CA (phosphatidylinositol-4,5-bisphosphate 3-kinase catalytic subunit alpha)
- XG (Xg glycoprotein (Xg blood group))
- LCT (lactase)
- NLRP3 (NLR family pyrin domain containing 3)
- MIP (major intrinsic protein of lens fiber)
- CSF3R (colony stimulating factor 3 receptor)
- NAB2 (NGFI-A binding protein 2)
- CCR1 (C-C motif chemokine receptor 1)
- PLIN2 (perilipin 2)
- CDKN2A (cyclin dependent kinase inhibitor 2A)
- SRL (sarcalumenin)
- POLE (DNA polymerase epsilon, catalytic subunit)
- NTRK1 (neurotrophic receptor tyrosine kinase 1)
- CCR3 (C-C motif chemokine receptor 3)
- NF2 (NF2, moesin-ezrin-radixin like (MERLIN) tumor suppressor)
- BIRC5 (baculoviral IAP repeat containing 5)
- CD14 (CD14 molecule)
- ZBTB46 (zinc finger and BTB domain containing 46)
- CCL4 (C-C motif chemokine ligand 4)
- GNA11 (G protein subunit alpha 11)
- SRI (sorcin)
- MKI67 (marker of proliferation Ki-67)
- IL6 (interleukin 6)
- EED (embryonic ectoderm development)
- CAPS2 (calcyphosine 2)
- NOTO (notochord homeobox)
- JAK2 (Janus kinase 2)
- NF1 (neurofibromin 1)
- DCT (dopachrome tautomerase)
- HNF1A (HNF1 homeobox A)
- KIT (KIT proto-oncogene, receptor tyrosine kinase)
- TLE5 (TLE family member 5, transcriptional modulator)
- CCR6 (C-C motif chemokine receptor 6)
- CALR (calreticulin)
- TP53 (tumor protein p53)
- PTEN (phosphatase and tensin homolog)
- BRAF (B-Raf proto-oncogene, serine/threonine kinase)
- AGL (amylo-alpha-1,6-glucosidase and 4-alpha-glucanotransferase)
- CD34 (CD34 molecule)
- ALK (ALK receptor tyrosine kinase)
- CD68 (CD68 molecule)
- ABO (ABO, alpha 1-3-N-acetylgalactosaminyltransferase and alpha 1-3-galactosyltransferase)
- MAP2K1 (mitogen-activated protein kinase kinase 1)
- CCL18 (C-C motif chemokine ligand 18)
- NRAS (NRAS proto-oncogene, GTPase)
- SUZ12 (SUZ12 polycomb repressive complex 2 subunit)
- MTHFR (methylenetetrahydrofolate reductase)
- PDGFRA (platelet derived growth factor receptor alpha)

Gene list: Erdheim-Chester disease
